# HSF5 (heat shock transcription factor 5)

Organism: Homo sapiens
Source: ChEA3 tissue library, other lower GI
Content: genes co-expressed with the factor in samples of this tissue

Co-expressed genes (300):
ASNSP3, CETN4P, RPL21P116, ST8SIA6, RP11-3B12.4, CTD-3105H18.4, CTD-2299I21.1, SETP17, AC007204.3, SUB1P1, RP11-478C6.6, CNTNAP3P1, FBXL21P, RP11-293D9.2, ZNF92, RP11-746P2.3, RANP4, ZNF849P, RP11-266L9.3, ARL13A, NPM1P9, ARL15, ELMOD2, RP11-611L7.2, FAM76B,
SLC10A5, RP1-177A13.1, MKI67P1, SLC25A36, MSANTD3-TMEFF1, CMB9-14B22.1, CYCSP34, TMPRSS11CP, CTA-246H3.11, TRIM60P18, FAR1, FMR1, NXT2, GOLGA8CP, UBE2FP3, ATG4C, CGGBP1, CTC-338M12.13, PLCZ1, RP11-724O16.1, RP11-458F8.1, RP5-966M1.5, FAM13B, TTC14, KLRF1,
RP11-397J20.1, RP11-255H23.5, FGFR1OP2, MICU2, BNIP3P18, ZNF732, ZNF326, LRIT3, STARD4, TMX3, RP11-562I5.1, MORF4L1P4, UBE2U, PDCD4, SNRPGP10, IMPG1, MTPN, SYCP2, CTD-2561J22.2, RP11-574M7.1, RP11-167N4.4, RP11-517P14.7, VAMP4, RP11-728K20.1, CTD-2623N2.3,
RP11-242D8.2, STMN1P1, AZIN1, DNAJC25-GNG10, CEPT1, GAPT, USP1, ZNF117, RP11-454L9.2, AP001258.5, NDUFA5, BMI1, TRIM60P17, OSTCP1, AC073415.2, MTND5P30, SMIM17, TSLIG3B, NFYB, Z95704.3, RFXAP, FMO8P, CT55, DEK, KBTBD8,
SGPP1, SLC25A46, ZNF204P, SERP1, RNFT1, ZNF770, SCOC, CMTR2, RALGPS2, SRSF10, CCDC82, GXYLT1, ZRANB2, ZNF833P, ZNF840P, TRAPPC13, RP11-613F22.6, NUDT12, PCNP, LZTFL1, ZDHHC17, LRRC39, RUMY4, SLC25A40, CNOT7,
RRH, PAX6, DCUN1D4, NUDT21, GABPA, MAGOH2P, MTND6P21, PTGES3P2, VN1R85P, LRRC40, RP11-379B18.1, PABIR2, MSTN, RP13-565O16.2, HMGN1, TRA2A, PNRC2, CD200R1, ISOC1, AGL, ARL5AP3, PNISR, ZDHHC20, ZNF107, CBFB,
SNRNP48, FASTKD3, TMEM64, BBS10, AC069282.6, CALM2, DCAF17, RP11-110I1.5, RP11-382D8.3, NAT1, RP11-258C19.4, TLCD4-RWDD3, PRPF40A, ZNF729, FAM8A1, TMEM87B, RPE, ZNF726, TMEM123, RCHY1, SRP9, FPGT, VPS26A, MYBL1, POLI,
STXBP3, LIN9, C4orf33, MZT1, COMMD8, RP11-475C16.1, INTS6L, FBXO11, ZBTB26, TMEFF1, PPP1CB, TWF1, FANCL, SLC22A16, DCD, SLC22A15, PPP4R4, RP11-161H23.8, RRM2B, PHEX, PPP4R3B, SUZ12, DPY19L1, RP11-50B3.1, VN1R87P,
XRCC4, ZBTB33, UFM1, DENR, ORMDL1, ZFP2, TRAT1, C18orf54, HNRNPA1P4, ADAMTS20, DCK, PHF6, TRUB1, GAS2, CPEB3, RBBP4, CCNJ, ELOCP19, VN1R107P, GTF2A1, MYEF2, THEMIS, UBA5, ACTR2, FGF8,
CTD-2062F14.2, ECHDC1, TIA1, PAIP1P1, EIF1AX, RP3-468K18.6, MSH4, LIG4, DNAJC10, ZBTB6, CNOT6, ZNF878, BNIP3P17, STT3B, MTCO3P17, DNAAF2, ZNF181, CTD-2542C24.14, FOXD4L5, MTND5P25, KATNBL1P6, UBE2D1, RP11-241F15.10, NOXRED1, NHS,
CARNMT1, RP11-707G14.8, MBLAC2, EIF4A2P1, TMEM170B, RP11-386M24.1, IFT80, PSIP1, TRMT1L, ZBTB18, TFAM, B3GALNT1, PTGES3, AK3P2, RP13-210D15.8, PRPF39, EPM2AIP1, TAF5, DCUN1D1, OOSP1P2, TMEM263, AC008914.1, IGIP, FCF1P2, MTND4P23,
MTX3, ERI2, TRMT13, PDIK1L, CBX3P9, GTF2H2C_2, HNRNPH1, UBE2K, ENPP4, TAS2R8, RBM45, MT-ATP8, YAP1, DPY19L2P4, LLNLF-18A12.1, PABPC1P7, TGDS, ZNF182, SERTM1, STAM2, CAPZA1, SLCO1B7, CSNK1G3, TIGD7, VN1R110P
